PMC10488162__F3
Homo sapiens, Harmonizome dataset PFOCR Pathway Figure Associations 2024

The Nrf2 signaling pathway in age-related ovarian aging (Pathway Figure Optical Character Recognition, )

Study: PMC10488162
Link: https://pfocr.wikipathways.org/figures/PMC10488162__F3.html
Set type: pathway
Association: protein-pathway associations extracted from figures in published literature
Measurement: association by literature curation

Genes (9):
CAT, CCNB1, GPX4, MAF, NQO1, PRDX1, SIRT1, SOD1, TF
